leprosy
Rattus norvegicus, Alliance of Genome Resources disease annotations

A primary bacterial infectious disease that results in infection located in superficial peripheral nerves, located in skin, located in mucous membranes of the upper respiratory tract, located in anterior chamber of the eyes, or located in testes, has material basis in Mycobacterium leprae, which is transmitted by aerosol spread from infected nasal secretions to exposed nasal and oral mucosa. The infection has symptom skin lesions, has symptom sensory loss, has symptom motor loss and has symptom eye damage.

Identifier: DOID:1024
Synonyms: Hansen's disease; Hansen disease; Leprosies; TLR1-RELATED CONDITION
Parent terms: is a primary bacterial infectious disease; is a testicular disease; is a eye disease; is a peripheral nervous system disease; is a Mycobacterium Infections; is a upper respiratory tract disease
Child terms with annotated genes: lepromatous leprosy (7); Paucibacillary Leprosy (2)
Evidence codes: IEA electronic annotation

Associated genes (13):
- Chit1 (chitinase 1): marker via orthology, IEA based on CHIT1 (Hsa)
- Flg (filaggrin): implicated via orthology, IEA based on FLG (Hsa)
- Ggt1 (gamma-glutamyltransferase 1): marker via orthology, IEA based on GGT1 (Hsa)
- Il17a (interleukin 17A): marker via orthology, IEA based on IL17A (Hsa)
- Il17f (interleukin 17F): marker via orthology, IEA based on IL17F (Hsa)
- Lta (lymphotoxin alpha): implicated via orthology, IEA based on LTA (Hsa)
- Nod2 (nucleotide-binding oligomerization domain containing 2): implicated via orthology, IEA based on NOD2 (Hsa)
- RT1-Db1 (RT1 class II, locus Db1): implicated via orthology, IEA based on HLA-DRB1 (Hsa)
- RT1-Db2 (RT1 class II, locus Db2): implicated via orthology, IEA based on HLA-DRB1 (Hsa)
- Slc11a1 (solute carrier family 11 member 1): implicated via orthology, IEA based on SLC11A1 (Hsa)
- Tlr1 (toll-like receptor 1): implicated via orthology, IEA based on TLR1 (Hsa)
- Tlr2 (toll-like receptor 2): implicated via orthology, IEA based on TLR2 (Hsa)
- Tnf (tumor necrosis factor): implicated via orthology, IEA based on TNF (Hsa)

Further genes annotated to more specific terms (7):
- Mbl2 (mannose binding lectin 2)
- Tap2 (transporter 2, ATP binding cassette subfamily B member)
- Cd163 (CD163 molecule)
- C3 (complement C3)
- RT1-Ba (RT1 class II, locus Ba)
- Il27 (interleukin 27)
- Cfb (complement factor B)
